Compounds and their targets, Probes & Drugs
Organism: Homo sapiens

PD235384: PPARG (covalent; biochemical pActivity 7.82; cellular pActivity 8.32)
PD235386: PPARG (covalent; biochemical pActivity 7.85; cellular pActivity 7.96)
PD235190: PPARG (covalent; biochemical pActivity 8.1; cellular pActivity 8.48)
PD235197: PPARG (covalent; biochemical pActivity 8.24)
PD235202: PPARG (covalent; biochemical pActivity 8.44; cellular pActivity 8.4)
PD235191: PPARG (covalent; biochemical pActivity 8.4; cellular pActivity 8.36)
PD235195: PPARG (covalent; biochemical pActivity 8.4; cellular pActivity 8.8)
PD235203: PPARG (covalent; biochemical pActivity 8.54; cellular pActivity 9.54)
PD235368: PPARG (covalent; biochemical pActivity 8.59; cellular pActivity 8.7)
PD235192: PPARG (covalent; biochemical pActivity 8.91; cellular pActivity 9.24)
PD235193: PPARG (covalent; biochemical pActivity 8.93; cellular pActivity 9.49)
PD235188: PPARG (covalent; biochemical pActivity 9.15; cellular pActivity 9.6)
PD235186: PPARG (covalent; biochemical pActivity 9.15; cellular pActivity 9.64)
PD235187: PPARG (covalent; biochemical pActivity 9.5; cellular pActivity 9.8)
PD005521: PPARG (inhibitor)
PD004961: PPARG (inhibitor; cellular pActivity 5.44); PPARA (biochemical pActivity 9.46; cellular pActivity 6.16)
LT175: PPARG (inhibitor; cellular pActivity 6.28); PPARA (biochemical pActivity 9.7; cellular pActivity 6.66)
SR 16832: PPARG (inhibitor; covalent)
PD193180: PPARG (inhibitor; covalent)
PD193371: PPARG (inhibitor; covalent)
PD193372: PPARG (inhibitor; covalent)
PD194108: PPARG (inhibitor; covalent)
PD194904: PPARG (inhibitor; covalent)
PD195486: PPARG (inhibitor; covalent)
PD195487: PPARG (inhibitor; covalent)
OXEGLITAZAR: PPARG (modulator); PPARA (modulator)
BALAGLITAZONE: PPARG (modulator, partial agonist; cellular pActivity 5.87; drug target)
PAT5A: PPARG (partial agonist; biochemical pActivity 6.35)
triple modulator 10 [PMID: 29878767]: PPARG (partial agonist; biochemical pActivity 6.52); CYSLTR1 (antagonist; biochemical pActivity 8.7); EPHX2 (inhibitor; biochemical pActivity 7.37)
GW0072: PPARG (partial agonist; biochemical pActivity 7.0)
L-764406: PPARG (partial agonist; biochemical pActivity 7.15)
MRL20: PPARG (partial agonist; biochemical pActivity 8.7; cellular pActivity 8.7)
MRL24: PPARG (partial agonist; biochemical pActivity 9.0; cellular pActivity 8.7)
PD181992: PPIA (biochemical pActivity 6.09)
PD178899: PPIA (biochemical pActivity 6.12)
PPIA-IN-1: PPIA (biochemical pActivity 6.28)
PD181170: PPIA (biochemical pActivity 6.44)
RMC-7977: PPIA (biochemical pActivity 6.69)
GECLOSPORIN: PPIA (biochemical pActivity 6.7); IL2 (biochemical pActivity 7.89)
PD095827: PPIA (biochemical pActivity 7.25); PPIB (biochemical pActivity 8.68)
